hsa-miR-4538
Homo sapiens, Harmonizome dataset TargetScan Predicted Conserved microRNA Targets

Link: http://www.targetscan.org/cgi-bin/targetscan/vert_70/targetscan.cgi?mirg=hsa-miR-4538
Set type: microRNA
Association: target gene-microRNA associations predicted using conserved miRNA seed sequences
Measurement: association by computational motif search

Genes (138):
ABCB11, RELN, CNN3, RERE, PPP4R4, CLK3, SUB1, LDB3, ZNF689, TGM2, USP31, DNAJC15, TTN, AXL, CDH6, THRA, HDX, SLC5A7, PCDH17, KMT2D, RTN3, VAPB, NSUN5, BDKRB2, PAX7,
MIPOL1, AKAP6, FNDC3B, TASOR, ETV5, CCT6A, OSBPL7, CTNNB1, HDAC4, HOXA5, ASB7, SIN3A, SIRAL1, PTCH1, MPPED2, EOGT, PAPOLB, SEMA7A, GJC1, GDI2, NCAM2, ZNF207, TRIOBP, RNF14, WDR26,
FUBP3, PLEKHA8, RAB3D, IKZF4, JMJD6, ORC5, CEP85L, ITPK1, TUB, TAGLN, CALM3, PCDH18, GATAD2B, PHACTR4, PPP1R12A, PARVA, SOX8, SOCS7, USP15, RNF44, LTBR, RAB2A, MARCKS, KIAA1671, PTPN3,
SLC32A1, ZC3H12C, SLC25A25, PLPP3, TBX15, RAB22A, UBASH3B, DDX3X, MICOS10-NBL1, ESPN, NBL1, TCF7, SHC4, PAK1, CXCL9, SATB2, CDC14B, SPTBN1, KMT5A, MAP3K20, TYRO3, NCKIPSD, THUMPD1, MCHR1, ANTXR1,
MYRF, KMT2C, GPC6, HELZ, OSBPL11, RANBP10, CEP170, C2CD2, E2F3, NOVA1, IQCK, BMPR2, CAPN6, SEMA6C, LIMD2, AFDN, ZFHX4, TET3, TRIQK, SKI, HIF3A, TPD52, GPR107, ZNF518A, ERC1,
ZIC1, BCL2, OPCML, GFRA1, TRPS1, GPR83, EIF5, ENTPD1, KPNA1, SARM1, RORA, AFF2, WASF2
